GO term: negative regulation of translation
Species: Drosophila melanogaster
Database: Gene Ontology annotations
Description: Any process that stops, prevents, or reduces the frequency, rate or extent of the chemical reactions and pathways resulting in the formation of proteins by the translation of mRNA or circRNA.
Identifier: GO:0017148
Synonyms: down regulation of protein biosynthetic process; down-regulation of protein biosynthetic process; downregulation of protein biosynthetic process; negative regulation of protein anabolism; negative regulation of protein biosynthesis; negative regulation of protein biosynthetic process
Parent terms: is a regulation of translation; is a negative regulation of gene expression; is a negative regulation of protein metabolic process
Regulates: negatively regulates translation
Child terms with annotated genes: negative regulation of oskar mRNA translation (9); miRNA-mediated gene silencing by inhibition of translation (18); negative regulation of translational elongation (2); negative regulation of translational initiation (18); negative regulation of cytoplasmic translation (6)
Aspect: biological process
Evidence codes: IBA biological aspect of ancestor; IDA direct assay; IEA electronic annotation; IEP expression pattern; IGI genetic interaction; IMP mutant phenotype; IPI physical interaction; ISA sequence alignment; NAS non-traceable author statement; TAS traceable author statement

Genes annotated directly (43):
- AGO1 (Argonaute-1): involved in, IMP PMID:23184089
- bam (bag of marbles): involved in, IMP PMID:25412508
- bcd (bicoid): involved in, IGI with eIF4EHP PMID:15882623; IMP PMID:23910663
- bgcn (benign gonial cell neoplasm): involved in, IMP PMID:25412508
- BicC (Bicaudal C): involved in, IDA PMID:17981137
- bin3 (bicoid-interacting protein 3): involved in, IMP PMID:21262214
- brat (brain tumor): involved in, IMP PMID:29191977; IBA
- bru1 (bruno 1): involved in, IMP PMID:12591598; IMP PMID:19393317
- bru2 (bruno 2): involved in, ISA PMID:15181172
- bru3 (bruno 3): involved in, ISA PMID:15181172
- CG13928 (uncharacterized protein): involved in, IDA PMID:26638074
- CG1690 (uncharacterized protein): involved in, IMP (has input CycB) PMID:37882771
- cup (cup): involved in, IPI with eIF4E1 PMID:14685270; IMP PMID:18082158; IBA
- eIF4E6 (eukaryotic translation initiation factor 4E6): involved in, TAS PMID:15922571
- eIF4EHP (eukaryotic translation initiation factor 4E homologous protein): involved in, IGI with bcd PMID:15882623
- fest (wurstfest): involved in, IMP PMID:26443637
- Fmr1 (Fragile X messenger ribonucleoprotein 1): involved in, IDA PMID:11733059; IEP PMID:11733059; IDA PMID:20442204; IMP PMID:23666178; 2 more
- fs(1)K10 (female sterile (1) K10): involved in, TAS PMID:9642168
- kra (krasavietz): involved in, IDA PMID:17409115
- Larp4B (La-related protein 4B): involved in, IMP (has input Myc) PMID:29462618
- me31B (maternal expression at 31B): involved in, IBA; IEA
- mir-308 (mir-308 stem loop): involved in, IMP PMID:23910663
- msi (musashi): involved in, IMP PMID:11333984; TAS PMID:15018932
- nanos (nanos): involved in, TAS PMID:11700288; NAS PMID:12414187; TAS PMID:12655640; IBA
- Not1 (Not1): involved in, IDA PMID:23303381; IEA
- Not10 (CCR4-NOT transcription complex subunit 10): involved in, IDA PMID:23303381; IBA
- Not11 (CCR4-NOT transcription complex subunit 11): involved in, IDA PMID:23303381
- Not3 (CCR4-NOT transcription complex subunit 3): involved in, IDA PMID:23303381
- orb2 (orb2): involved in, IDA PMID:20547833; IDA PMID:26638074; IMP PMID:26638074
- Paip2 (polyA-binding protein interacting protein 2): involved in, IDA PMID:14729960; IBA
- PAN2 (Poly(A)-binding protein-dependent poly(A) ribonuclease 2): involved in, IEA
- Pop2 (Pop2): involved in, IDA PMID:23303381
- pum (pumilio): involved in, TAS PMID:12414187; TAS PMID:12655640
- Rbfox1 (RNA-binding Fox protein 1): involved in, IDA PMID:26954550
- Rbp4 (RNA-binding protein 4): involved in, IDA PMID:26443637; IMP (has input CycB) PMID:37882771
- Rcd-1 (Required for cell differentiation 1): involved in, IDA PMID:23303381
- Rga (Regena): involved in, IDA PMID:23303381
- smg (smaug): involved in, IDA PMID:10488336; TAS PMID:11700288; TAS PMID:12414187; TAS PMID:14659692; 2 more
- sqd (squid): involved in, TAS PMID:9642168
- Sxl (Sex lethal): involved in, IDA PMID:14532129; IDA PMID:16122421
- Tis11 (Tis11 zinc finger protein): involved in, IEA
- tut (tumorous testis): involved in, IMP PMID:25412508
- twin (twin): involved in, IDA PMID:23303381

Genes annotated directly: involved in, IBA (6):
4E-T, mRpL13, Patr-1, PEK, RpL13A, UK114

Further genes annotated to more specific terms (39):
l(2)efl, mir-2b-1, Unr, Gcn2, mir-2c, jub, Pink1, apt, Srp9, CG7029, mir-92a, CG6923, mir-277, Hsp67Bc, mir-184, mir-12, heph, mir-960, mir-ban, Gyf, mir-276a, CG15236, Thor, mir-2a-2, elav,
mir-2a-1, orb, mir-1006, gw, CG12384, larp, Hrb27C, Rack1, krimp, mir-14, mir-1003, mir-2b-2, mir-let7, mir-8
